Organism: Rattus norvegicus
Source: Alliance of Genome Resources disease annotations
Evidence codes: IEA electronic annotation

Associated genes (1):
- Rpl21 (ribosomal protein L21): implicated via orthology, IEA based on RPL21 (Hsa)

Disease: hypotrichosis 12
A hypotrichosis that has material basis in a autosomal dominant mutation of the RPL21 gene on chromosome 13q12.2.
Identifier: DOID:0110709
Synonyms: hypotrichosis type 12; HYPT12
Parent terms: is a autosomal dominant disease; is a hypotrichosis
